negative regulation of cytokinesis
Sus scrofa, Gene Ontology annotations

Any process that stops, prevents, or reduces the frequency, rate or extent of the division of the cytoplasm of a cell, and its separation into two daughter cells.

Identifier: GO:0032466
Synonyms: down regulation of cytokinesis; down-regulation of cytokinesis; downregulation of cytokinesis
Parent terms: is a negative regulation of cell cycle process; is a regulation of cytokinesis; is a negative regulation of cell division
Regulates: negatively regulates cytokinesis
Aspect: biological process
Evidence codes: IEA electronic annotation; ISS sequence or structural similarity

Genes annotated directly (1):
- AURKB (aurora kinase B): involved in, ISS

Genes annotated directly: involved in, IEA (4):
- E2F7 (E2F transcription factor 7)
- VPS4A (vacuolar protein sorting 4 homolog A)
- ZFYVE19 (zinc finger FYVE-type containing 19)
- E2F8 (E2F transcription factor 8)
